# atrial cardiac muscle tissue development

Organism: Mus musculus
Source: Gene Ontology annotations
Aspect: biological process
Evidence codes: IMP mutant phenotype

The process whose specific outcome is the progression of cardiac muscle of the atrium over time, from its formation to the mature structure.

Genes annotated directly (4):
- Ednra (endothelin receptor type A): involved in, IMP PMID:20929948
- Nkx2-5 (NK2 homeobox 5): involved in, IMP PMID:17234970
- Trex1 (three prime repair exonuclease 1): acts upstream of or within, IMP PMID:15254239
- Zic3 (zinc finger protein of the cerebellum 3): involved in, IMP PMID:17468179

Further genes annotated to more specific terms (17):
Bmp10, Gata6, Isl1, Pitx2, Tnnt2, Tbx3, Mesp1, Myh6, Eng, Wnt2, Nog, Popdc2, Prox1, Tbx5, Tbx18, Popdc1, Shox2

Identifier: GO:0003228
Synonyms: atrial myocardium development
Parent terms: is a cardiac muscle tissue development
Child terms with annotated genes: sinoatrial node development (9); atrial cardiac muscle tissue morphogenesis (8)
